# mutator focus

Organism: Caenorhabditis elegans
Source: Gene Ontology annotations
Aspect: cellular component
Evidence codes: IDA direct assay

A type of punctate focus localized to the perinuclear region of germline cytoplasm in C. elegans. Mutator foci are required for RNA interference (RNAi) and serve as sites of small inhibitory RNA (siRNA) amplification. As such, proteins that localize to mutator foci include RNA-directed RNA polymerases (RdRPs) and beta-nucleotidyltransferases. Mutator foci are distinct from, but adjacent to or partially overlap, P granules.

Genes annotated directly (8):
- rde-3 (PAP-associated domain-containing protein): is active in, IDA (part of germ line) PMID:22713602
- hpo-40 (Hypersensitive to pore-forming toxin protein 40): located in, IDA PMID:32338603
- rde-8 (RNase NYN domain-containing protein): located in, IDA PMID:25635455
- mut-16 (MUTator): is active in, IDA (part of germ line) PMID:22713602; IDA (part of germ line) PMID:24684932 | located in, IDA PMID:32338603
- rde-2 (CABIT domain-containing protein;SH2 domain-containing protein): located in, IDA (part of germ line) PMID:22713602
- mut-15 (MUTator): located in, IDA (part of germ line) PMID:22713602
- mut-7 (Exonuclease mut-7): is active in, IDA (part of germ line) PMID:22713602
- mut-14 (RNA helicase): is active in, IDA (part of germ line) PMID:24684932 | located in, IDA (part of germ line) PMID:22713602

Identifier: GO:1990633
Parent terms: is a cytoplasmic ribonucleoprotein granule; part of perinuclear region of cytoplasm
